Set: formation of the beta-catenin:TCF transactivating complex
Species: Homo sapiens
Database: Harmonizome dataset Reactome Pathways 2014
Link: http://www.reactome.org/PathwayBrowser/#/R-HSA-201722
Set type: pathway

Genes (58):
- ASH2L (ASH2 like, histone lysine methyltransferase complex subunit)
- AXIN2 (axin 2)
- BCL9 (BCL9 transcription coactivator)
- BCL9L (BCL9 like)
- CDC73 (cell division cycle 73)
- CREBBP (CREB binding lysine acetyltransferase)
- CTNNB1 (catenin beta 1)
- EP300 (EP300 lysine acetyltransferase)
- H2AB1 (H2A.B variant histone 1)
- H2AC14 (H2A clustered histone 14)
- H2AC18 (H2A clustered histone 18)
- H2AC20 (H2A clustered histone 20)
- H2AC4 (H2A clustered histone 4)
- H2AC6 (H2A clustered histone 6)
- H2AC7 (H2A clustered histone 7)
- H2AX (H2A.X variant histone)
- H2AZ1 (H2A.Z variant histone 1)
- H2BC1 (H2B clustered histone 1)
- H2BC11 (H2B clustered histone 11)
- H2BC12 (H2B clustered histone 12)
- H2BC12L (H2B clustered histone 12 like)
- H2BC13 (H2B clustered histone 13)
- H2BC14 (H2B clustered histone 14)
- H2BC15 (H2B clustered histone 15)
- H2BC17 (H2B clustered histone 17)
- H2BC21 (H2B clustered histone 21)
- H2BC26 (H2B clustered histone 26)
- H2BC3 (H2B clustered histone 3)
- H2BC4 (H2B clustered histone 4)
- H2BC5 (H2B clustered histone 5)
- H2BC9 (H2B clustered histone 9)
- H3-3A (H3.3 histone A)
- H3-4 (H3.4 histone, cluster member)
- H3C1 (H3 clustered histone 1)
- H3C15 (H3 clustered histone 15)
- H4C1 (H4 clustered histone 1)
- HDAC1 (histone deacetylase 1)
- KAT5 (lysine acetyltransferase 5)
- KMT2D (lysine methyltransferase 2D)
- LEF1 (lymphoid enhancer binding factor 1)
- LEO1 (LEO1 component of Paf1/RNA polymerase II complex)
- MEN1 (menin 1)
- MYC (MYC proto-oncogene, bHLH transcription factor)
- PYGO1 (pygopus family PHD finger 1)
- PYGO2 (pygopus family PHD finger 2)
- RBBP5 (RB binding protein 5, histone lysine methyltransferase complex subunit)
- RUVBL1 (RuvB like AAA ATPase 1)
- SMARCA4 (SWI/SNF related BAF chromatin remodeling complex subunit ATPase 4)
- TCF4 (transcription factor 4)
- TCF7 (transcription factor 7)
- TCF7L1 (transcription factor 7 like 1)
- TCF7L2 (transcription factor 7 like 2)
- TERT (telomerase reverse transcriptase)
- TLE1 (TLE family member 1, transcriptional corepressor)
- TLE2 (TLE family member 2, transcriptional corepressor)
- TLE3 (TLE family member 3, transcriptional corepressor)
- TLE4 (TLE family member 4, transcriptional corepressor)
- TRRAP (transformation/transcription domain associated protein)
